Kinase: MAPK1 (mitogen-activated protein kinase 1)
Organism: Homo sapiens
Source: KEA3, PhosD.All library
Content: substrates predicted by PhosD

Predicted substrates (2637):
ABCA1, ABCA5, ABCB11, ABCC6, ABI1, ABI3, ABI3BP, ABL1, ABL2, ABLIM1, ABLIM2, ABR, ACACA, ACACB, ACIN1, ACLY, ACTN1, ACTN4, ACVR1, ACVR1B, ACVRL1, ADAM10, ADAM15, ADAM17, ADAM22,
ADAP1, ADAR, ADNP, AFAP1, AGAP2, AGO1, AGO2, AGO3, AGTPBP1, AHNAK, AHR, AHRR, AHSA1, AIM2, AIP, AIRE, AJUBA, AK5, AKAP1, AKAP10, AKAP13, AKAP8, AKT1, AKT2, AKT3,
AKTIP, ALCAM, ALK, ALX1, ALX4, ALYREF, AMBRA1, ANAPC2, ANAPC5, ANAPC7, ANK2, ANK3, ANKIB1, ANKRD13A, ANKRD13B, ANKRD2, ANKRD27, ANKRD28, ANKRD6, ANKS1A, ANKS1B, ANKZF1, AP1B1, AP1G1, AP1G2,
AP2A1, AP2A2, AP2B1, AP3B1, AP3D1, APAF1, APBA2, APBA3, APBB1, APBB2, APBB3, APC, APLF, APMAP, APPBP2, APPL1, APTX, AR, ARAF, ARFGEF1, ARFGEF2, ARHGAP10, ARHGAP21, ARHGAP26, ARHGAP32,
ARHGAP9, ARHGDIA, ARHGEF1, ARHGEF10L, ARHGEF11, ARHGEF15, ARHGEF17, ARHGEF2, ARHGEF5, ARHGEF6, ARHGEF7, ARID1A, ARIH2, ARMC6, ARMC8, ARMCX3, ARNT, ARNT2, ARPC1A, ARPC1B, ARR3, ARRB1, ARRB2, ARRDC1, ASAP1,
ASAP2, ASB2, ASCC1, ASCC2, ASCC3, ATAD2, ATAD3A, ATF1, ATF2, ATF3, ATF4, ATF6, ATF6B, ATF7, ATF7IP, ATIC, ATM, ATOH8, ATP13A2, ATP1A1, ATP2A1, ATP2A2, ATP2A3, ATP2B1, ATP2B4,
ATP5F1B, ATP6V1H, ATP9A, ATR, ATRNL1, ATXN10, ATXN7, AURKA, AURKB, AXIN1, AXIN2, AXL, AZGP1, BACH1, BACH2, BAG1, BAG3, BAG6, BAHD1, BAIAP2, BAIAP2L1, BARD1, BATF, BATF3, BAZ1B,
BBS1, BBS2, BBS4, BCAR1, BCAR3, BCKDK, BCL10, BCL11A, BCL11B, BCL2, BCL2L1, BCL2L11, BCL2L2, BCL3, BCL6, BCL6B, BCOR, BCR, BDP1, BHLHA15, BHLHE41, BIN1, BIRC2, BIRC3, BIRC6,
BIRC7, BIRC8, BLK, BLNK, BMAL1, BMI1, BMP1, BMPR1A, BMX, BOP1, BPTF, BRAF, BRAP, BRCA1, BRD2, BRD3, BRD4, BRD7, BRD8, BRSK1, BSG, BTAF1, BTBD2, BTC, BTG1,
BTG2, BTK, BTRC, BUB1B, BUB3, BZW1, BZW2, CAB39, CABIN1, CABP1, CABYR, CACUL1, CAD, CALU, CAMK2B, CAMK2D, CAMK2G, CAMK4, CAMKK2, CAND1, CAPN1, CAPN11, CAPN2, CAPNS1, CAPNS2,
CARD11, CARD8, CARD9, CASK, CASP1, CASP10, CASP14, CASP2, CASP3, CASP4, CASP6, CASP7, CASP8, CASP8AP2, CASP9, CASS4, CASZ1, CBL, CBLB, CBLC, CBLL1, CCAR1, CCDC124, CCDC33, CD19,
CD2, CD22, CD28, CD2AP, CD3D, CD3E, CD3G, CD4, CD48, CD79A, CD79B, CD86, CD8A, CDC14B, CDC16, CDC20, CDC25A, CDC25B, CDC27, CDC34, CDC42BPB, CDC5L, CDC6, CDC7, CDK1,
CDK11A, CDK11B, CDK12, CDK13, CDK15, CDK19, CDK2, CDK20, CDK3, CDK4, CDK5, CDK6, CDK7, CDK8, CDK9, CDKN2A, CDKN2C, CDX1, CDX2, CEACAM1, CEBPA, CEBPB, CEBPD, CEBPE, CEBPG,
CEBPZ, CENPA, CENPB, CENPC, CEP120, CEP170, CEP55, CERT1, CETN1, CETN2, CFLAR, CFTR, CHAF1B, CHD3, CHD4, CHD5, CHD7, CHEK1, CHEK2, CHERP, CHFR, CHP1, CHP2, CHTF18, CHUK,
CIAO1, CIB1, CIITA, CILK1, CIP2A, CIRBP, CISH, CLASP2, CLIP3, CLK2, CLK3, CLOCK, CLTC, CLTCL1, CMTR1, CNGA3, CNKSR1, CNKSR2, CNOT4, CNOT7, CNOT9, CNTFR, CNTN2, COP1, COPA,
COPB1, COPB2, COPG1, COPG2, COPS2, COPS3, COPS4, CORO1A, CORO7, CPEB3, CPEB4, CPNE1, CPNE4, CPNE7, CPNE8, CPS1, CPSF6, CPSF7, CRACR2A, CRADD, CRB1, CRB2, CREB1, CREB3L1, CREB3L2,
CREB3L3, CREB5, CREBBP, CREBZF, CRELD2, CREM, CRIP2, CRK, CRKL, CRMP1, CRX, CSE1L, CSF1R, CSF2RB, CSK, CSNK1A1, CSNK1D, CSNK1E, CSNK1G1, CSNK1G2, CSNK2A1, CSNK2A2, CSNK2A3, CSRP1, CSTF1,
CSTF2, CSTF3, CTCF, CTCFL, CTDP1, CTDSP1, CTDSP2, CTDSPL, CTNNB1, CTNND1, CTNND2, CTPS1, CTR9, CTTN, CTTNBP2, CUL1, CUL2, CUL3, CUL4A, CUL4B, CUL5, CUL7, CUL9, CUX1, CUX2,
CXADR, CXXC1, CYB5R3, CYTH1, CYTH2, CYTH3, DAB2, DAB2IP, DAPK1, DAPK3, DAPP1, DAXX, DBF4, DBNL, DCAF1, DCAF6, DCAF7, DCC, DCLK1, DCLK2, DCUN1D1, DDB1, DDB2, DDIT3, DDR1,
DEDD, DEDD2, DEF6, DEK, DEPTOR, DGCR8, DGKE, DGKG, DGKH, DGKZ, DHX15, DHX34, DHX9, DIAPH1, DIAPH2, DIAPH3, DICER1, DKC1, DLC1, DLG1, DLG3, DLG5, DLX1, DMAP1, DMC1,
DMD, DMPK, DMTF1, DNAAF5, DNAH2, DNAH3, DNAH9, DNAJC13, DNAJC3, DNAJC7, DNM1, DNM1L, DNM2, DNMT1, DNMT3A, DNMT3B, DNMT3L, DOCK4, DOCK9, DOK1, DOK2, DOK3, DOK4, DOK5, DOK6,
DPF1, DPF2, DPF3, DPYSL2, DPYSL3, DROSHA, DST, DTX1, DUSP16, DUSP22, DUSP26, DUSP3, DUSP5, DUSP6, DUSP7, DUSP9, DVL1, DVL2, DVL3, DYNC1H1, DYNC1I1, DYRK1A, DYRK1B, DYRK3, DYSF,
E2F1, E2F2, E2F3, E2F4, E2F5, E2F8, EBF1, EBI3, ECT2, EDC4, EDF1, EED, EEF2, EEF2K, EFCAB6, EFEMP1, EFEMP2, EFS, EFTUD2, EGF, EGFR, EGR1, EGR2, EHMT1, EHMT2,
EIF2A, EIF2AK2, EIF2AK3, EIF2AK4, EIF2B5, EIF2D, EIF3A, EIF3B, EIF3C, EIF3E, EIF3I, EIF4B, EIF4G1, EIF4G3, EIF5, EIPR1, ELAVL1, ELAVL2, ELAVL3, ELAVL4, ELF1, ELF2, ELF4, ELK1, ELK3,
ELK4, ELOB, ELOC, ELP1, ELP2, EMB, EMX1, ENAH, EP300, EP400, EPAS1, EPB41, EPB41L2, EPB41L3, EPB41L5, EPC1, EPC2, EPHA1, EPHA2, EPHA3, EPHA5, EPHA8, EPHB1, EPHB2, EPHB3,
EPHB4, EPM2A, EPOR, EPS15, EPS8, EPS8L1, EPS8L2, EPS8L3, ERAL1, ERBB2, ERBB3, ERBB4, ERBIN, ERCC1, ERF, ERG, ESR1, ESR2, ESRRA, ESRRB, ESRRG, ESYT1, ETNK2, ETS1, ETS2,
ETV3, ETV5, ETV6, EVL, EWSR1, EXOC2, EXOC7, EXOC8, EXOSC10, EXOSC5, EXOSC7, EXOSC8, EXOSC9, EZH2, EZR, FADD, FANCG, FARSA, FAS, FASN, FAT1, FAU, FBH1, FBLN1, FBN3,
FBXL12, FBXL14, FBXO11, FBXO21, FBXO25, FBXO28, FBXO3, FBXO30, FBXO34, FBXO4, FBXO42, FBXO6, FBXO9, FBXW11, FBXW2, FBXW5, FBXW7, FBXW8, FCGR2B, FCGR3A, FEM1C, FER, FERD3L, FES, FGD1,
FGFR1, FGFR2, FGFR3, FGFR4, FGR, FHL1, FHL2, FHL3, FHOD1, FHOD3, FIS1, FKBP14, FKBP4, FKBP5, FKBP7, FKBP8, FKBPL, FLG, FLG2, FLI1, FLNA, FLNB, FLNC, FLT1, FLT4,
FMNL1, FMR1, FN1, FNBP4, FOS, FOSB, FOSL1, FOSL2, FOXA1, FOXD3, FOXG1, FOXH1, FOXL2, FOXO1, FOXO3, FOXO4, FOXP1, FRK, FRS2, FSD1, FUBP1, FUBP3, FUS, FXR1, FXR2,
FYN, G3BP1, G3BP2, GAB1, GAB2, GABPA, GABPB1, GADD45A, GADD45G, GAK, GART, GAS7, GATA1, GATA2, GATA3, GATA4, GATA5, GATA6, GCN1, GDE1, GFI1, GHR, GIPC1, GIT1, GIT2,
GJA1, GJA3, GJA5, GLI1, GLI3, GLIS2, GLS, GNB1, GNB2, GNB4, GOPC, GORASP2, GPATCH8, GPN1, GPRASP2, GPS1, GPSM1, GRAP, GRAP2, GRB10, GRB14, GRB2, GRB7, GRIP1, GRK2,
GRK5, GRWD1, GSK3A, GSK3B, GTF2E1, GTF2E2, GTF2F1, GTF2F2, GTF2H1, GTF2H2, GTF3C2, GTF3C3, H1-0, H1-1, H1-10, H1-2, H1-3, H1-5, H1-6, H2AC11, H2AC12, H2AC18, H2AC20, H2AC21, H2AC25,
H2AC4, H2AX, H2BC1, H2BC13, H2BC15, H2BC17, H2BC21, H2BC26, H2BC3, H3-3A, H3-4, H3C1, H3C13, H4C16, HACE1, HAND1, HAND2, HAVCR2, HBP1, HCFC1, HCFC2, HCK, HCLS1, HDAC1, HDAC11,
HDAC2, HDAC3, HDAC4, HDAC5, HDAC6, HDAC7, HDAC8, HDAC9, HDLBP, HEATR1, HEATR3, HECW1, HECW2, HELZ2, HERC1, HERC2, HERPUD1, HES1, HES6, HGS, HHEX, HIC1, HIF1A, HINFP, HIP1,
HIPK1, HIPK2, HIPK3, HIPK4, HIRA, HLA-A, HLA-DRA, HLA-DRB1, HLA-DRB3, HLA-DRB4, HLA-DRB5, HLCS, HLF, HLTF, HMBOX1, HMG20A, HMGB1, HMGB2, HNF1A, HNF1B, HNF4A, HNF4G, HNRNPA0, HNRNPA1, HNRNPA1L2,
HNRNPA2B1, HNRNPA3, HNRNPAB, HNRNPC, HNRNPCL1, HNRNPD, HNRNPDL, HNRNPF, HNRNPH1, HNRNPH3, HNRNPK, HNRNPL, HNRNPM, HNRNPR, HNRNPU, HNRNPUL1, HNRNPUL2, HOMER3, HOXA1, HOXA10, HOXA11, HOXA13, HOXA2, HOXA3, HOXA5,
HOXA9, HOXB1, HOXB13, HOXB2, HOXB3, HOXB4, HOXB6, HOXB7, HOXB9, HOXC10, HOXC11, HOXC4, HOXC8, HOXD10, HOXD12, HOXD13, HOXD4, HPCA, HPCAL1, HRNR, HSF1, HSF4, HSH2D, HSP90AA1, HSP90AB1,
HSP90B1, HTATSF1, HTRA2, HTT, HUWE1, ICAM1, ID4, IFI16, IFNAR1, IFNAR2, IFNGR2, IFRD1, IGF1R, IGF2BP1, IGF2BP2, IGF2BP3, IGFBP3, IGFBP4, IGSF21, IGSF8, IKBKB, IKBKE, IL16, IL1RAP, IL22RA1,
IL23R, IL2RB, IL2RG, IL4R, IL6R, IL6ST, IL7R, ILF3, ILK, INF2, ING1, ING2, ING4, ING5, INPP4A, INPP5D, INPPL1, INSR, IPO11, IPO13, IPO4, IPO5, IPO7, IPO8, IPO9,
IQGAP1, IQGAP2, IQGAP3, IRAK1, IRF1, IRF2, IRF3, IRF4, IRF5, IRF7, IRF8, IRF9, IRS1, IRS2, IRS4, ISG15, ISL1, ITCH, ITGB4, ITGB5, ITK, ITPK1, ITSN1, ITSN2, IVNS1ABP,
JAG1, JAK1, JAK2, JAK3, JDP2, JUN, JUNB, JUND, JUP, KALRN, KANK2, KANK4, KAT2A, KAT2B, KAT6A, KAT6B, KAT7, KATNA1, KATNB1, KBTBD7, KCNA2, KCND2, KCND3, KCNJ10, KCNJ15,
KCNJ2, KCNJ4, KCTD12, KCTD13, KCTD17, KCTD3, KCTD5, KCTD9, KDM1A, KDM2A, KDM4A, KDM4B, KDM4C, KDM5A, KDM5B, KDM5C, KDM6A, KDM6B, KDR, KEAP1, KHDRBS1, KHDRBS2, KHDRBS3, KHSRP, KIAA0319,
KIDINS220, KIF13B, KIF1A, KIF1C, KIFAP3, KIR2DL3, KIT, KLF1, KLF11, KLF13, KLF16, KLF2, KLF4, KLF5, KLF6, KLF8, KLF9, KLHL20, KLHL5, KLHL9, KMT2A, KMT2B, KMT2C, KMT2D, KMT2E,
KNDC1, KPNA1, KPNA2, KPNA3, KPNA4, KPNA6, KPNB1, KRIT1, KRR1, KSR1, KSR2, L1CAM, L3MBTL1, LARP1, LARP7, LATS1, LATS2, LCK, LCOR, LCP2, LDLR, LEF1, LEMD3, LEPR, LGALS3BP,
LIFR, LIG3, LIG4, LILRA3, LIMA1, LIMK1, LIMS1, LINGO1, LMO4, LMO7, LMX1A, LONP1, LPIN1, LPXN, LRIG1, LRP1, LRP1B, LRP2, LRP4, LRP6, LRPPRC, LRRK1, LRRK2, LRSAM1, LSR,
LTBP3, LTK, LTN1, LYL1, LYN, LZTR1, MACF1, MACROH2A1, MAFA, MAFB, MAFF, MAFG, MAFK, MAGI1, MAGI2, MAK, MALT1, MAP2K1, MAP2K2, MAP2K3, MAP2K4, MAP2K5, MAP2K6, MAP3K1, MAP3K10,
MAP3K11, MAP3K12, MAP3K13, MAP3K14, MAP3K2, MAP3K20, MAP3K3, MAP3K4, MAP3K5, MAP3K7, MAP3K8, MAP4K1, MAP4K2, MAP4K4, MAPK1, MAPK10, MAPK11, MAPK12, MAPK13, MAPK14, MAPK15, MAPK3, MAPK4, MAPK6, MAPK7,
MAPK8, MAPK8IP1, MAPK8IP2, MAPK8IP3, MAPK9, MAPKAPK2, MAPKAPK3, MAPKAPK5, MARCHF5, MARCHF6, MARK2, MARK3, MARK4, MAST1, MAST4, MASTL, MATK, MATR3, MAX, MAZ, MCM3AP, MCM4, MCM7, MCPH1, MCRS1,
MDC1, MDM4, MDN1, MECOM, MED1, MED16, MEGF10, MEGF6, MEIS1, MEIS2, MELK, MEOX1, MEOX2, MERTK, MET, METAP2, MEX3B, MEX3D, MGA, MIB1, MICAL1, MICALL2, MID1, MIDEAS, MIER1,
MIF4GD, MINK1, MIPEP, MIS18BP1, MITF, MKI67, MKNK1, MKNK2, MKRN1, MKRN3, MLH1, MLH3, MLLT10, MLST8, MME, MMP14, MMS19, MN1, MNAT1, MNMIP1, MNT, MOK, MON2, MORC4, MPDZ,
MPP1, MPRIP, MRPL23, MRPL44, MRPS5, MRPS9, MRTFA, MRTFB, MSC, MSL2, MSN, MST1R, MSX1, MSX2, MTA1, MTA2, MTA3, MTF1, MTF2, MTHFSD, MTMR4, MTOR, MTPN, MUL1, MVK,
MXD1, MXD4, MYB, MYBBP1A, MYBL1, MYBL2, MYC, MYCBP2, MYCN, MYD88, MYF6, MYH9, MYL12A, MYL12B, MYL3, MYL6, MYL6B, MYL9, MYLK, MYLK2, MYNN, MYO1E, MYO1F, MYO7A, MYO9A,
MYO9B, MYOCD, MYOD1, MYOF, MYOG, N4BP2, NAA16, NAA25, NACC1, NACC2, NAIP, NASP, NAV1, NAV2, NBEAL2, NBN, NBR1, NCAM1, NCAM2, NCAPD2, NCAPD3, NCAPG, NCAPG2, NCBP1, NCK1,
NCK2, NCOA1, NCOA2, NCOA3, NCOR1, NCOR2, NDE1, NDEL1, NEB, NEDD1, NEDD4, NEDD4L, NEDD8, NEDD9, NEK1, NEK11, NEK2, NEK3, NEK6, NEK9, NELFE, NELL2, NEUROD2, NEUROG1, NF1,
NF2, NFATC1, NFATC2, NFATC3, NFATC4, NFE2, NFE2L1, NFE2L2, NFIA, NFIC, NFKB1, NFKB2, NFKBIA, NFKBIB, NFKBIE, NFKBIZ, NFX1, NFYB, NFYC, NGFR, NHERF1, NHERF2, NIN, NINL, NIP7,
NIPBL, NKRF, NKX2-1, NKX2-5, NKX3-1, NKX3-2, NLE1, NLK, NLRC4, NLRP1, NLRP10, NLRP3, NLRX1, NMI, NOC2L, NOC3L, NOD1, NOL3, NOMO1, NONO, NOS2, NOS3, NOSTRIN, NOTCH1, NOTCH2,
NOTCH3, NOTCH4, NOX1, NOXA1, NOXO1, NPAS2, NR0B1, NR0B2, NR1D1, NR1H2, NR1H3, NR1H4, NR1I2, NR1I3, NR2C1, NR2C2, NR2E1, NR2E3, NR2F1, NR2F2, NR2F6, NR3C1, NR3C2, NR4A1, NR4A2,
NR4A3, NR5A1, NR5A2, NR6A1, NRBP1, NRG1, NSD1, NSD2, NSF, NSFL1C, NT5C2, NTNG2, NTRK1, NTRK2, NTRK3, NUAK1, NUAK2, NUB1, NUCB1, NUCB2, NUCLEOLIN, NUMB, NUMBL, NUP133, NUP153,
NUP155, NUP214, NUP37, NUP43, NUP50, NXF1, NXF2, OBSL1, ODAD4, OGT, ONECUT1, OPA1, ORC1, OSBP, OSBPL1A, OSTF1, OTUB1, OTUD1, OTUD5, OTUD7B, OTX2, OXSR1, P3H1, P4HA1, PA2G4,
PABPC1, PABPC4, PACSIN1, PACSIN2, PACSIN3, PAFAH1B1, PAICS, PAK1, PAK1IP1, PAK2, PAK3, PAK4, PAK5, PAK6, PALB2, PAM, PAN2, PAPPA, PAPPA2, PARD3, PARD3B, PARD6A, PARN, PARP1, PARP10,
PARP12, PARP2, PARP3, PARP4, PARP9, PASK, PATZ1, PAX3, PAX5, PAX6, PAX8, PAXIP1, PBK, PBX1, PCBP1, PCBP2, PCGF3, PCGF5, PCIF1, PDCD11, PDCD4, PDCD6, PDE3A, PDE4D, PDGFRA,
PDGFRB, PDK1, PDK3, PDLIM1, PDLIM2, PDLIM7, PDPK1, PDS5A, PDS5B, PDX1, PDXP, PDZD2, PEA15, PECAM1, PER1, PER2, PER3, PES1, PEX5L, PEX6, PGR, PHC2, PHF1, PHF10, PHF20,
PHF3, PHF8, PHIP, PHKG2, PHLDA1, PHLDA3, PHLDB2, PHLPP1, PHOX2A, PI4KA, PIAS1, PIAS2, PIAS3, PIAS4, PICK1, PIK3C2A, PIK3C2B, PIK3CA, PIK3CB, PIK3CG, PIK3R1, PIK3R2, PIK3R3, PIKFYVE, PIM1,
PIM2, PIN1, PINX1, PITPNA, PIWIL1, PJA1, PJA2, PKLR, PKM, PKMYT1, PKN1, PKN2, PKNOX2, PKP2, PLA2G4A, PLA2G4B, PLAA, PLAG1, PLAGL1, PLAT, PLAU, PLCB1, PLCG1, PLCG2, PLCH1,
PLD1, PLD2, PLEKHB1, PLEKHF2, PLEKHO1, PLK1, PLK3, PLXND1, PML, PMS1, PNKP, PNPLA2, POGZ, POLA1, POLB, POLD1, POLE, POLL, POLR1A, POLR2A, POLR2L, POLR3A, PON2, POTEE, POU1F1,
POU2F1, POU2F2, POU2F3, POU3F2, POU3F3, POU4F2, POU5F1, PPARA, PPARD, PPARG, PPARGC1A, PPFIBP1, PPID, PPP1R12A, PPP1R12B, PPP1R12C, PPP1R13B, PPP1R13L, PPP1R8, PPP1R9A, PPP1R9B, PPP2R1A, PPP2R1B, PPP2R2A, PPP2R2B,
PPP2R2D, PPP2R3A, PPP2R5A, PPP2R5B, PPP2R5C, PPP2R5D, PPP2R5E, PPP3R1, PPP5C, PQBP1, PRAM1, PRDM16, PRDM2, PRDM4, PRDM6, PREB, PREX1, PRKAA1, PRKAA2, PRKACA, PRKACB, PRKAR1A, PRKAR1B, PRKAR2A, PRKCA,
PRKCB, PRKCD, PRKCE, PRKCG, PRKCH, PRKCI, PRKCQ, PRKCZ, PRKD1, PRKD2, PRKD3, PRKDC, PRKG1, PRKG2, PRKN, PRKRA, PRKX, PRMT2, PRMT3, PROX1, PRP4K, PRPF19, PRPF4, PRPF40A, PRPF6,
PRRX1, PRRX2, PSG2, PSG9, PSMC1, PSMC2, PSMC3, PSMC3IP, PSMC4, PSMC5, PSMC6, PSMD1, PSMD10, PSMD11, PSMD12, PSMD2, PSMD3, PSMD6, PSMD9, PSME4, PSPC1, PTBP1, PTBP2, PTEN, PTGS2,
PTK2, PTK2B, PTK6, PTP4A3, PTPN1, PTPN11, PTPN12, PTPN14, PTPN18, PTPN2, PTPN22, PTPN23, PTPN3, PTPN5, PTPN6, PTPN7, PTPN9, PTPRB, PTPRE, PTPRF, PTPRG, PTPRJ, PTPRK, PTPRM, PTPRN,
PTPRN2, PTPRO, PTPRR, PTPRS, PTPRT, PTPRU, PTPRZ1, PUF60, PUM1, PXN, PYCARD, PYGO2, QKI, RAB11FIP5, RABGAP1, RABGEF1, RACK1, RAD17, RAD18, RAD23A, RAD23B, RAD51, RAD51C, RADIL, RAE1,
RAF1, RAI1, RALGAPA1, RALGDS, RALY, RALYL, RANBP1, RANBP2, RANBP3, RANGAP1, RAP1GAP, RAP1GDS1, RAPGEF1, RAPH1, RAPSN, RARA, RARB, RARG, RASA1, RASGRF1, RASSF1, RASSF2, RAVER1, RBAK, RBBP4,
RBBP5, RBBP6, RBBP7, RBCK1, RBFOX2, RBM10, RBM14, RBM17, RBM23, RBM28, RBM3, RBM33, RBM39, RBM4, RBM41, RBM6, RBM7, RBMS2, RBMX, RBPJ, RBPMS, RBX1, RCHY1, RCN1, RCN2,
RCOR1, RCOR3, RCVRN, RDX, REL, RELA, RELB, REPS2, REST, RET, REXO4, RFC1, RFC2, RFC3, RFC4, RFC5, RFFL, RFWD3, RFX1, RFX3, RFX4, RFX5, RFXANK, RGS12, RGS19,
RGS22, RGS3, RGS4, RGS7, RHOXF2, RICTOR, RIF1, RIMS2, RIN1, RIN2, RIN3, RING1, RIOK1, RIOK2, RIOK3, RIOX1, RIOX2, RIPK1, RIPK2, RIPK3, RLIM, RMND5B, RNASEL, RNF11, RNF111,
RNF115, RNF125, RNF126, RNF128, RNF130, RNF139, RNF14, RNF146, RNF149, RNF183, RNF185, RNF19A, RNF2, RNF20, RNF213, RNF25, RNF31, RNF32, RNF34, RNF39, RNF40, RNF5, RNF6, RNF7, RNF8,
RNGTT, RNPS1, ROBO2, ROBO4, ROCK1, ROCK2, ROR1, RORA, ROS1, RPA2, RPAP3, RPGRIP1, RPL23A, RPL30, RPL7A, RPS12, RPS16, RPS2, RPS24, RPS27A, RPS3, RPS6KA1, RPS6KA2, RPS6KA3, RPS6KA4,
RPS6KA5, RPS6KA6, RPS6KB1, RPS6KB2, RPS6KC1, RPTOR, RREB1, RRP12, RRP9, RSF1, RSPH14, RTKN, RUFY1, RUNX1, RUNX2, RUNX3, RUSC2, RUVBL1, RUVBL2, RXRA, RXRB, RXRG, RYBP, RYK, S100A1,
S100A10, S100A11, S100A2, S100A4, S100A6, S100A7, S100A8, S100A9, S100B, SAAL1, SAFB, SAFB2, SAG, SAMHD1, SARNP, SART3, SASH3, SATB1, SAV1, SBF2, SCAF11, SCAP, SCMH1, SCML2, SCRIB,
SCX, SCYL2, SDK1, SEC13, SEC31B, SEC62, SEH1L, SEL1L, SELE, SELENBP1, SETD1A, SETD1B, SETD2, SF1, SF3A1, SF3A2, SF3A3, SF3B1, SF3B2, SF3B3, SF3B4, SFPQ, SGK1, SGK3, SGSM3,
SH2B1, SH2B2, SH2B3, SH2D1A, SH2D1B, SH2D2A, SH2D3A, SH2D3C, SH3BP2, SH3BP4, SH3D19, SH3GL1, SH3GL2, SH3GL3, SH3GLB1, SH3KBP1, SH3PXD2A, SHANK2, SHANK3, SHB, SHC1, SHC2, SHC3, SHC4, SHE,
SHOX, SHPRH, SIK2, SIX3, SKAP1, SKP1, SKP2, SLA, SLA2, SLAMF1, SLAMF7, SLC25A12, SLC25A13, SLC4A1AP, SLC9A1, SLC9A5, SLC9D1, SLIRP, SLIT2, SLMAP, SLX4, SMAD1, SMAD2, SMAD3, SMAD4,
SMAD5, SMAD6, SMAD7, SMAD9, SMARCA1, SMARCA2, SMARCA4, SMARCA5, SMARCAD1, SMARCC1, SMARCC2, SMARCD1, SMARCD2, SMARCD3, SMARCE1, SMC1A, SMC2, SMC3, SMC4, SMURF1, SMURF2, SMYD2, SNAI1, SNAI2, SNAP25,
SNCAIP, SNIP1, SNRK, SNRNP200, SNRNP40, SNRNP70, SNRPA, SNU13, SNX18, SNX27, SNX9, SOCS1, SOCS2, SOCS6, SOCS7, SORBS1, SORBS2, SORBS3, SOS1, SOS2, SOX10, SOX12, SOX2, SOX4, SOX5,
SOX8, SOX9, SP1, SP100, SP110, SP2, SP3, SP4, SPAG9, SPARCL1, SPATS2L, SPDEF, SPEG, SPHK1, SPI1, SPIB, SPOP, SPTA1, SPTAN1, SPTBN1, SPTBN4, SQSTM1, SRC, SREBF1, SREBF2,
SREK1, SRI, SRP68, SRPK1, SRPK2, SRSF1, SRSF10, SRSF11, SRSF2, SRSF3, SRSF5, SRSF6, SRSF7, SSB, SSRP1, SSX2, SSX4, ST13, STAB2, STAG1, STAG2, STAG3, STAM, STAM2, STAP1,
STAP2, STARD13, STAT1, STAT2, STAT3, STAT4, STAT5A, STAT5B, STAT6, STAU1, STAU2, STIM1, STIM2, STIP1, STK11, STK16, STK24, STK25, STK26, STK3, STK33, STK35, STK38, STK38L, STK4,
STRAP, STRBP, STRN, STUB1, STX1A, STX5, STXBP5, STYK1, SUGP1, SUGP2, SUGT1, SUMO1, SUMO2, SUMO3, SUMO4, SUPT3H, SUPT6H, SUZ12, SVEP1, SWAP70, SYK, SYN1, SYNCRIP, SYT1, SYVN1,
TAB2, TADA2B, TAF1, TAF11, TAF12, TAF13, TAF15, TAF1C, TAF2, TAF4, TAF4B, TAF5, TAF5L, TAF6, TAF6L, TAF9, TAF9B, TAL1, TAOK2, TAP1, TARBP2, TARDBP, TBC1D4, TBK1, TBL1X,
TBL1XR1, TBL2, TBP, TBX2, TBX21, TCERG1, TCF12, TCF20, TCF21, TCF3, TCF4, TCF7L2, TDP2, TDRD3, TEC, TEK, TENM3, TEP1, TERF1, TERF2IP, TESC, TEX11, TEX14, TFAM, TFAP4,
TFCP2, TFDP1, TFE3, TFEB, TFEC, TFIP11, TGFA, TGFB1I1, TGFBR1, TGFBR2, TGIF1, TGIF2, TGM2, THADA, THAP12, THRA, THRB, THY1, TIAL1, TIAM1, TIMM50, TJP1, TJP2, TLE1, TLE2,
TLK2, TLN1, TLN2, TNC, TNFAIP3, TNFRSF10A, TNFRSF10B, TNFRSF1A, TNFRSF25, TNIK, TNIP2, TNK2, TNKS2, TNPO1, TNPO2, TNPO3, TNS1, TNS3, TNS4, TOB1, TOE1, TOLLIP, TONSL, TOP2A, TOP2B,
TOPBP1, TOPORS, TOR4A, TOX2, TP53, TP53BP1, TP53BP2, TP53RK, TP63, TP73, TPPP, TRA2A, TRA2B, TRADD, TRAF2, TRAF3, TRAF5, TRAF6, TRAP1, TRERF1, TRIB1, TRIB3, TRIM2, TRIM21, TRIM22,
TRIM24, TRIM25, TRIM27, TRIM28, TRIM29, TRIM32, TRIM33, TRIM37, TRIM39, TRIM46, TRIM5, TRIM55, TRIM59, TRIM6, TRIM62, TRIM63, TRIM68, TRIM69, TRIM8, TRIP10, TRIP12, TRIP13, TRIP4, TRIP6, TRMT1L,
TRPC1, TRPC3, TRPM7, TRPV1, TRPV4, TRPV5, TRRAP, TSC2, TSG101, TSHZ1, TSHZ2, TSHZ3, TSPOAP1, TSSK2, TSSK3, TTC1, TTC27, TTC3, TTC5, TTF1, TTI1, TTI2, TTK, TTN, TWIST1,
TWIST2, TXNIP, TYK2, TYRO3, U2AF2, U2SURP, UBA52, UBAC1, UBAP2L, UBASH3A, UBASH3B, UBB, UBD, UBE2A, UBE2B, UBE2C, UBE2D1, UBE2D2, UBE2D3, UBE2E1, UBE2G2, UBE2H, UBE2I, UBE2J1, UBE2K,
UBE2L3, UBE2L6, UBE2M, UBE2N, UBE2QL1, UBE2R2, UBE2S, UBE2V1, UBE2V2, UBE2Z, UBE4B, UBL4A, UBQLN1, UBQLN2, UBQLN4, UBR1, UBR2, UBR3, UBTF, UBXN1, UHRF1, UHRF2, ULK1, UNC119, UNC45A,
UNC5A, UNC5B, UNC5CL, UNKL, UPF2, UPF3A, USF1, USF2, USP13, USP16, USP20, USP22, USP24, USP28, USP3, USP33, USP39, USP5, USP8, USP9X, UTP15, UTP18, UTP6, VAC14, VASP,
VAV1, VAV2, VAV3, VCAM1, VCP, VDR, VPS13D, VPS51, VRK1, VRK2, VSIR, WAC, WAPL, WAS, WASL, WBP4, WDCP, WDR1, WDR18, WDR26, WDR33, WDR35, WDR36, WDR37, WDR44,
WDR48, WDR5, WDR55, WDR59, WDR62, WDR77, WDR82, WDR83, WEE1, WIPI1, WNK1, WNK4, WRAP73, WRN, WT1, WWOX, WWP1, WWP2, WWTR1, XAB2, XBP1, XIAP, XPO1, XPO4, XPO5,
XPO6, XPO7, XPOT, XRCC1, XRCC3, XRCC6, YAF2, YAP1, YES1, YY1, ZAP70, ZBED1, ZBED5, ZBTB1, ZBTB16, ZBTB17, ZBTB18, ZBTB2, ZBTB20, ZBTB25, ZBTB3, ZBTB32, ZBTB43, ZBTB44, ZBTB48,
ZBTB5, ZBTB6, ZBTB7A, ZBTB7B, ZBTB7C, ZBTB9, ZC3H7A, ZC3H7B, ZCCHC14, ZDHHC17, ZEB1, ZEB2, ZFAND5, ZFAND6, ZFC3H1, ZFHX3, ZFP91, ZFPM1, ZFPM2, ZFYVE9, ZHX1, ZMIZ1, ZMYM6, ZMYND11, ZMYND8,
ZNF10, ZNF121, ZNF133, ZNF135, ZNF143, ZNF148, ZNF165, ZNF17, ZNF184, ZNF197, ZNF211, ZNF212, ZNF227, ZNF230, ZNF24, ZNF251, ZNF281, ZNF282, ZNF318, ZNF326, ZNF329, ZNF331, ZNF346, ZNF365, ZNF366,
ZNF383, ZNF385A, ZNF398, ZNF41, ZNF420, ZNF423, ZNF440, ZNF443, ZNF45, ZNF451, ZNF483, ZNF496, ZNF510, ZNF512B, ZNF521, ZNF579, ZNF580, ZNF596, ZNF622, ZNF639, ZNF652, ZNF653, ZNF668, ZNF74, ZNF746,
ZNF76, ZNF775, ZNF8, ZNF823, ZNF827, ZNF83, ZNF91, ZNRF3, ZRANB2, ZSCAN4, ZXDA, ZYX
